GO term: cAMP catabolic process
Species: Homo sapiens
Database: Gene Ontology annotations
Description: The chemical reactions and pathways resulting in the breakdown of the nucleotide cAMP (cyclic AMP, adenosine 3',5'-cyclophosphate).
Identifier: GO:0006198
Synonyms: 3',5' cAMP catabolic process; 3',5' cAMP catabolism; 3',5'-cAMP catabolic process; 3',5'-cAMP catabolism; adenosine 3',5'-cyclophosphate catabolic process; adenosine 3',5'-cyclophosphate catabolism
Parent terms: is a purine ribonucleotide catabolic process; is a cyclic nucleotide catabolic process; is a cAMP metabolic process
Aspect: biological process
Evidence codes: IDA direct assay; IEA electronic annotation

Genes annotated directly (1):
- PDE4A (phosphodiesterase 4A): involved in, IDA PMID:11306681; IDA PMID:18095939; IDA PMID:7888306; IDA PMID:9677330; 1 more

Genes annotated directly: involved in, IEA (8):
- PDE7B (phosphodiesterase 7B)
- PDE4D (phosphodiesterase 4D)
- PDE7A (phosphodiesterase 7A)
- PDE8B (phosphodiesterase 8B)
- PDE10A (phosphodiesterase 10A)
- PDE8A (phosphodiesterase 8A)
- PDE4C (phosphodiesterase 4C)
- PDE4B (phosphodiesterase 4B)
